increased telomeric 3' overhang length during vegetative growth
Schizosaccharomyces pombe, PomBase single-locus phenotype annotations

A physical cellular phenotype observed in the vegetative growth phase of the life cycle in which the single-stranded telomeric 3' overhang is longer than normal.

Identifier: FYPO:0005402
Synonyms: increased single-stranded telomeric 3' overhang length during vegetative growth; increased telomere 3' overhang length during vegetative growth; increased telomeric G-strand overhang length during vegetative growth
Parent terms: is a abnormal telomere morphology during vegetative growth; is a abnormal telomere structure

Genes whose perturbation gives this phenotype (4):
- stn1 (telomere cap complex subunit Stn1): stn1-226 (amino_acid_mutation, Not assayed or wild type, gel electrophoresis) PMID:29774234
- pku70 (Ku domain protein Pku70): pku70delta (deletion, gel electrophoresis) PMID:12930956
- ssu72 (RNA polymerase II CTD phosphatase Ssu72): ssu72delta (deletion, gel electrophoresis) PMID:30796050
- taz1 (telomere length regulator): taz1delta (deletion, gel electrophoresis) PMID:12861005
